# regulation of mitotic cytokinesis

Organism: Homo sapiens
Source: Gene Ontology annotations
Aspect: biological process
Evidence codes: IBA biological aspect of ancestor; IEA electronic annotation; IMP mutant phenotype; NAS non-traceable author statement

Any process that modulates the frequency, rate or extent of mitotic cytokinesis.

Genes annotated directly (8):
- DCDC1 (doublecortin domain containing 1): involved in, IMP PMID:22159412; IEA; IBA
- DDB1 (damage specific DNA binding protein 1): involved in, NAS PMID:34758320
- MAP9 (microtubule associated protein 9): involved in, IMP PMID:16049101; IBA
- CUL4A (cullin 4A): involved in, NAS PMID:34758320
- DCAF11 (DDB1 and CUL4 associated factor 11): involved in, NAS PMID:34758320
- CUL4B (cullin 4B): involved in, NAS PMID:34758320
- RBX1 (ring-box 1): involved in, NAS PMID:34758320
- ANKRD53 (ankyrin repeat domain 53): involved in, IMP PMID:26820536; IEA; IBA

Complexes and other annotated entities (2):
- CRL4-DCAF11 E3 ubiquitin ligase complex, CUL4A variant: involved in, NAS PMID:34758320
- CRL4-DCAF11 E3 ubiquitin ligase complex, CUL4B variant: involved in, NAS PMID:34758320

Further genes annotated to more specific terms (13):
ARF6, AURKB, AURKC, BIRC5, CDCA8, ECT2, EXOC7, INCENP, KIF20B, NUP62, RAB11A, RAB11FIP3, WNK1

Identifier: GO:1902412
Synonyms: regulation of cytokinesis after mitosis
Parent terms: is a regulation of cytokinesis
Regulates: regulates mitotic cytokinesis
Child terms with annotated genes: regulation of mitotic cytokinetic process (7); positive regulation of mitotic cytokinesis (13)
